# organ growth (GO:0035265)

Organism: Drosophila melanogaster
Source: FlyEnrichr library GO Biological Process GeneRIF Predicted zscore
Set type: genes predicted for the term from their co-expression with genes already linked to it

Genes (15):
aop, cnk, dx, enok, fs(1)h, Ge-1, H, pds5, Polr2A, Spc105R, sqd, Src42A, Vang, wge, Wnt5
